Organism: Homo sapiens
Source: Harmonizome dataset GO Biological Process Annotations 2015
Set type: biological process

Genes (39):
- ACP3 (acid phosphatase 3)
- ADA (adenosine deaminase)
- ADA2 (adenosine deaminase 2)
- ADK (adenosine kinase)
- ADSL (adenylosuccinate lyase)
- ADSS1 (adenylosuccinate synthase 1)
- ADSS2 (adenylosuccinate synthase 2)
- AMPD1 (adenosine monophosphate deaminase 1)
- AMPD2 (adenosine monophosphate deaminase 2)
- AMPD3 (adenosine monophosphate deaminase 3)
- APRT (adenine phosphoribosyltransferase)
- ATIC (5-aminoimidazole-4-carboxamide ribonucleotide formyltransferase/IMP cyclohydrolase)
- CAT (catalase)
- DCK (deoxycytidine kinase)
- DGUOK (deoxyguanosine kinase)
- DPYD (dihydropyrimidine dehydrogenase)
- GART (phosphoribosylglycinamide formyltransferase, phosphoribosylglycinamide synthetase, phosphoribosylaminoimidazole synthetase)
- GDA (guanine deaminase)
- GMPR (guanosine monophosphate reductase)
- GMPR2 (guanosine monophosphate reductase 2)
- GMPS (guanosine monophosphate synthase)
- GPX1 (glutathione peroxidase 1)
- HPRT1 (hypoxanthine phosphoribosyltransferase 1)
- IMPDH1 (inosine monophosphate dehydrogenase 1)
- IMPDH2 (inosine monophosphate dehydrogenase 2)
- MAPDA (N6-Methyl-AMP deaminase)
- NT5C (5', 3'-nucleotidase, cytosolic)
- NT5C1A (5'-nucleotidase, cytosolic IA)
- NT5C2 (5'-nucleotidase, cytosolic II)
- NT5E (5'-nucleotidase ecto)
- PAICS (phosphoribosylaminoimidazole carboxylase and phosphoribosylaminoimidazolesuccinocarboxamide synthase)
- PFAS (phosphoribosylformylglycinamidine synthase)
- PNP (purine nucleoside phosphorylase)
- PPAT (phosphoribosyl pyrophosphate amidotransferase)
- PRPS1 (phosphoribosyl pyrophosphate synthetase 1)
- PRTFDC1 (phosphoribosyl transferase domain containing 1)
- SHMT1 (serine hydroxymethyltransferase 1)
- URAD (ureidoimidazoline (2-oxo-4-hydroxy-4-carboxy-5-) decarboxylase)
- XDH (xanthine dehydrogenase)

Gene list: purine nucleobase metabolic process
The chemical reactions and pathways involving purine nucleobases, one of the two classes of nitrogen-containing ring compounds found in DNA and RNA, which include adenine and guanine. (Gene Ontology, GO_0006144)
Link: http://amigo.geneontology.org/amigo/term/GO:0006144
